Organism: Mus musculus
Source: Enrichr library MGI Mammalian Phenotype 2017
Set type: genes associated with a phenotype

Genes (11):
Chd7, Ece1, Tbx1, Mrtfb, Nrp1, Pax3, Pitx2, Plxnd1, Rdh10, Tbx2, Vegfa

Set: MP:0006355 abnormal sixth pharyngeal arch artery morphology
